positive regulation of DNA repair (GO:0045739)
Mus musculus, miEAA, GO Annotations indirect mature

microRNAs (111):
- mmu-miR-129-5p
- mmu-miR-377-3p
- mmu-miR-3088-3p
- mmu-miR-709
- mmu-miR-298-5p
- mmu-miR-706
- mmu-miR-26a-5p
- mmu-miR-124-3p
- mmu-miR-7b-5p
- mmu-miR-1199-5p
- mmu-miR-17-5p
- mmu-miR-199a-5p
- mmu-miR-3110-5p
- mmu-miR-362-3p
- mmu-miR-149-5p
- mmu-miR-29c-3p
- mmu-miR-1950
- mmu-miR-342-3p
- mmu-miR-9-5p
- mmu-miR-3089-5p
- mmu-miR-322-5p
- mmu-miR-200a-3p
- mmu-miR-221-3p
- mmu-miR-1b-5p
- mmu-miR-217-5p
- mmu-miR-19b-3p
- mmu-miR-467f
- mmu-miR-30a-5p
- mmu-miR-3965
- mmu-miR-34a-5p
- mmu-miR-497a-5p
- mmu-miR-3060-3p
- mmu-miR-466p-3p
- mmu-miR-340-5p
- mmu-miR-546
- mmu-miR-335-5p
- mmu-miR-5106
- mmu-miR-10a-5p
- mmu-miR-22-3p
- mmu-miR-3087-3p
- mmu-miR-500-3p
- mmu-miR-297a-5p
- mmu-miR-185-5p
- mmu-miR-1943-5p
- mmu-miR-717
- mmu-miR-1946a
- mmu-miR-15a-5p
- mmu-miR-669c-3p
- mmu-miR-3470b
- mmu-miR-1955-5p
- mmu-miR-290a-5p
- mmu-miR-466i-3p
- mmu-miR-501-3p
- mmu-miR-3071-5p
- mmu-miR-425-5p
- mmu-miR-21a-5p
- mmu-miR-466q
- mmu-miR-466f-3p
- mmu-miR-5119
- mmu-miR-376a-3p
- mmu-miR-30c-5p
- mmu-miR-741-3p
- mmu-miR-376c-3p
- mmu-miR-1195
- mmu-miR-31-5p
- mmu-miR-181a-5p
- mmu-miR-466b-3p
- mmu-miR-190a-5p
- mmu-miR-146b-5p
- mmu-miR-3074-5p
- mmu-miR-5101
- mmu-miR-1192
- mmu-miR-466o-3p
- mmu-miR-138-5p
- mmu-miR-503-5p
- mmu-miR-493-3p
- mmu-miR-222-3p
- mmu-miR-3082-5p
- mmu-miR-665-3p
- mmu-miR-10b-5p
- mmu-miR-1907
- mmu-miR-204-5p
- mmu-miR-301b-3p
- mmu-miR-876-5p
- mmu-miR-433-3p
- mmu-miR-1264-3p
- mmu-miR-3473c
- mmu-miR-3065-5p
- mmu-miR-3473a
- mmu-miR-339-5p
- mmu-miR-1928
- mmu-miR-16-5p
- mmu-miR-29b-3p
- mmu-miR-378a-3p
- mmu-miR-466m-3p
- mmu-miR-466c-3p
- mmu-miR-759
- mmu-miR-195a-5p
- mmu-miR-882
- mmu-miR-3082-3p
- mmu-let-7b-5p
- mmu-miR-292a-5p
- mmu-miR-223-3p
- mmu-miR-5125
- mmu-miR-495-3p
- mmu-miR-329-3p
- mmu-miR-804
- mmu-miR-20a-5p
- mmu-miR-15b-5p
- mmu-miR-5135
- mmu-miR-3093-5p
